GOBP_REGULATION_OF_KILLING_OF_CELLS_OF_ANOTHER_ORGANISM
Mus musculus, MSigDB 2026.2.Mm, GO biological process

regulation of killing of cells of another organism

Exact source: GO:0051709

Members (5):
- Arg1 (arginase, liver)
- Cxcl5 (C-X-C motif chemokine ligand 5)
- F2rl1 (F2R like trypsin receptor 1)
- Pomc (pro-opiomelanocortin-alpha)
- Prf1 (perforin 1 (pore forming protein))
